Organism: Homo sapiens
Source: Rat Genome Database disease ontology annotations
Evidence codes: EXP inferred from experiment; IAGP association of genotype and phenotype; IEP expression pattern

Genes annotated directly (10):
- MBL2 (mannose binding lectin 2): susceptibility, IAGP PMID:15723707
- TNF (tumor necrosis factor): severity, IAGP PMID:15128916
- FAS (Fas cell surface death receptor): IEP PMID:12700199
- TGFB1 (transforming growth factor beta 1): severity, IEP PMID:19332995
- IL1A (interleukin 1 alpha): EXP from CTD PMID:21493953
- MMP9 (matrix metallopeptidase 9): severity, IEP PMID:12712078
- LTA (lymphotoxin alpha): severity, IAGP PMID:15128916
- IL6 (interleukin 6): IEP PMID:15547537; IEP PMID:25011638; IEP PMID:25687566
- AGER (advanced glycosylation end-product specific receptor): IEP PMID:22578261
- TREM1 (triggering receptor expressed on myeloid cells 1): IEP PMID:19591072

Shown not to apply (1):
- TNF : no association, IAGP PMID:15128916

Disease: chorioamnionitis
A placenta disease that is an inflammation of the fetal membranes (amnion and chorion) due to a bacterial infection.
Identifier: DOID:0050697
Synonyms: amnionitides; amnionitis; chorioamnionitides
Parent terms: is a placenta disease; is a Fetal Diseases; is a Fetal Membranes, Premature Rupture
